GO term: GTP cyclohydrolase II activity
Species: Candidozyma auris
Database: Gene Ontology annotations
Description: Catalysis of the reaction: GTP + 4 H2O = 2,5-diamino-6-hydroxy-4-(5-phosphoribosylamino)-pyrimidine + formate + 3 H+ + 2 phosphate.
Identifier: GO:0003935
Parent terms: is a GTP cyclohydrolase activity
Aspect: molecular function
Evidence codes: IEA electronic annotation

Genes annotated directly (2):
- B9J08_002449: enables, IEA
- CJI97_001993: enables, IEA
